# NR1H4 human tf ARCHS4 coexpression

Organism: Homo sapiens
Source: Enrichr library ARCHS4 TFs Coexp
Set type: genes whose expression correlates most with the named gene across public RNA-seq samples
Resource: http://amp.pharm.mssm.edu/archs4

Genes (299):
A1CF, AADAC, ABCB11, ABCB4, ABCC2, ABCG2, ABCG5, ABCG8, ACE, ACE2, ACOT12, ACOX1, ACSL5, ACSM2B, ACSM5, ADAMDEC1, ADGRG7, ADH1A, ADH1C, ADH4, ADH6, AFM, AGT, AGXT, AKR1C4,
AKR7A3, ALB, ALDOB, AMBP, AMN, ANG, ANGPTL3, ANPEP, AOC1, AOX1, APCS, APOA4, APOA5, APOB, APOBEC1, APOC4-APOC2, APOF, APOH, ASGR1, ASGR2, B3GALT5, BAAT, BHMT2, BTNL3, BTNL8,
C11orf86, C17orf78, C1orf115, C1S, C2, C2orf72, C3, C3P1, C4BPA, C5, C6, C8A, C8B, C9, CCDC68, CCL15-CCL14, CCL25, CDH17, CDHR2, CDHR5, CDX1, CDX2, CES2, CFB, CFH,
CFHR1, CFHR2, CFHR3, CFHR4, CFHR5, CFI, CHP2, CLCA1, CLRN3, CP, CPB2, CPN1, CPO, CREB3L3, CYP2B6, CYP2C18, CYP2C19, CYP2C8, CYP2C9, CYP2J2, CYP3A4, CYP3A5, CYP4A11, CYP4F12, CYP4F2,
CYP8B1, DEFA6, DGAT1, DHRS11, DMBT1, DMGDH, DNASE1L3, DPEP1, DPP4, DPYS, EHHADH, ENPEP, ENPP7, ENTPD5, ENTPD8, EPCAM, EPHX2, EPS8L3, ERICH4, F11, F12, F13B, F2, F5, F7,
F9, FABP1, FABP2, FABP6, FAM3B, FCGBP, FCN2, FGA, FGL1, FMO5, FTCD, G6PC1, GCKR, GDA, GIPC2, GJB1, GLYCTK, GNA11, GPA33, GPT, GSTA1, GUCA2A, GUCA2B, GUCY2C, GYS2,
HABP2, HAO1, HGD, HGFAC, HHLA2, HKDC1, HNF4A, HNF4G, HP, HPD, HPN, HPR, HPX, HRG, HSD17B11, HSD17B6, INHBC, ISX, ITIH1, ITIH2, ITIH3, ITIH4, ITLN1, ITLN2, KCNJ13,
KHK, KLKB1, KNG1, KRT20, LBP, LGALS4, LRRC19, LRRC66, MALRD1, MAOA, MAT1A, MBL2, MEP1A, MEP1B, MGAM, MISP, MLXIPL, MOGAT2, MST1, MST1P2, MTARC2, MTND4P20, MTTP, MUC13, MUC17,
MUC2, MUC3A, MYO1A, NAALADL1, NAGS, NAT2, NLRP6, NR1I2, OIT3, OLFM4, ORM1, ORM2, OTC, PAH, PBLD, PCK1, PCK2, PHGR1, PLA2G2A, PLG, PLS1, PON1, PPP1R14D, PRAP1, PROC,
PRR15L, PTPRH, RBP2, REG3A, REG4, RNF128, RP11-400G3.5, RP11-407N17.3, RP4-608O15.3, SAA4, SELENOP, SEMA4G, SERPINA1, SERPINA4, SERPINA6, SERPINC1, SERPIND1, SERPINF2, SI, SLC10A2, SLC13A2, SLC15A1, SLC17A2, SLC17A4, SLC1A1,
SLC22A1, SLC23A1, SLC25A47, SLC28A1, SLC2A2, SLC38A3, SLC39A14, SLC39A5, SLC46A3, SLC51B, SLC5A1, SLC5A12, SLC5A9, SLC6A19, SLC7A9, SLCO1B1, SMLR1, SPINK4, SULT2A1, TAT, TDO2, TF, TINAG, TM4SF20, TM6SF2,
TMEM176A, TMEM253, TMEM82, TMIGD1, TRIM15, TSPAN8, TST, UGT1A3, UGT1A4, UGT1A5, UGT2A3, UGT2B10, UGT2B15, UGT2B17, UGT2B27P, UGT2B4, UGT2B7, UNC5CL, USH1C, VIL1, VNN1, XDH, XPNPEP2, ZG16
